# GSK938890A

Organism: Homo sapiens
Source: Probes & Drugs

Targets (15):
- AKT1 (AKT serine/threonine kinase 1): biochemical pActivity 8.3
- AKT2 (AKT serine/threonine kinase 2): biochemical pActivity 7.7
- AKT3 (AKT serine/threonine kinase 3): biochemical pActivity 7.31
- DYRK1A (dual specificity tyrosine phosphorylation regulated kinase 1A): inhibitor; biochemical pActivity 5.69
- GSK3A (glycogen synthase kinase 3 alpha): inhibitor; biochemical pActivity 6.39
- GSK3B (glycogen synthase kinase 3 beta): inhibitor; biochemical pActivity 6.35; cellular pActivity 5.98
- LATS1 (large tumor suppressor kinase 1): inhibitor; biochemical pActivity 6.29
- PAK4 (p21 (RAC1) activated kinase 4): inhibitor; biochemical pActivity 7.05
- PAK6 (p21 (RAC1) activated kinase 6): inhibitor; biochemical pActivity 6.89
- PKN3 (protein kinase N3): inhibitor; biochemical pActivity 7.63
- PRKACA (protein kinase cAMP-activated catalytic subunit alpha): inhibitor; biochemical pActivity 7.65
- PRKACB (protein kinase cAMP-activated catalytic subunit beta): inhibitor; biochemical pActivity 7.51
- PRKG1 (protein kinase cGMP-dependent 1): inhibitor; biochemical pActivity 6.06
- PRKX (protein kinase cAMP-dependent X-linked catalytic subunit): inhibitor; biochemical pActivity 7.44
- ROCK2 (Rho associated coiled-coil containing protein kinase 2): inhibitor; biochemical pActivity 5.94
